Compound: nocodazole
Species: Homo sapiens
Database: DSigDB
Evidence: text mining of abstracts

Genes named with it (29):
- ATP8A2 (ATPase phospholipid transporting 8A2): PMID 24606526, 21989951, 21752457, 21536677, 21159641
- BUB1B (BUB1 mitotic checkpoint serine/threonine kinase B): PMID 20237433, 22167194, 20814247, 23071153, 21613548, 24603334
- F3 (coagulation factor III, tissue factor): PMID 20543880, 23954786, 22114502, 22053287, 24705014
- ROCK1 (Rho associated coiled-coil containing protein kinase 1): PMID 21750190, 22565548, 20682776, 20682776, 20098744, 24488232
- IMMT (inner membrane mitochondrial protein): PMID 22363735, 21782009, 21530677, 24486332, 24519927, 22763339
- SLC25A20 (solute carrier family 25 member 20): PMID 19920082, 19920082, 23074837, 21768266, 22607032
- CHEK1 (checkpoint kinase 1): PMID 24764296, 19931410, 21051949, 22024163, 21592546
- RAB5A (RAB5A, member RAS oncogene family): PMID 22027488, 23741000, 21054097, 21781280, 23055561
- BCL2 (BCL2 apoptosis regulator): PMID 23861345, 22949227, 21825007, 22967442, 24166139
- TUBE1 (tubulin epsilon 1): PMID 22142902, 22525204, 22313785, 24710120, 24606526, 21270438
- ACOX2 (acyl-CoA oxidase 2): PMID 20098744, 19926816, 24488232, 20810750, 20148651
- CCNB1 (cyclin B1): PMID 20927403, 20660090, 22949227, 22071694, 20660152, 21924351
- ATP1B1 (ATPase Na+/K+ transporting subunit beta 1): PMID 22301886, 24072717, 22593210, 22768111, 20859062
- POTEF (POTE ankyrin domain family member F): PMID 21337470, 20630946, 21511720, 21782965, 23087049, 24664685
- IDUA (alpha-L-iduronidase): PMID 21778823, 25025778, 24798733, 22234345, 24764296, 20823832
- NDC80 (NDC80 kinetochore complex component): PMID 21600073, 21600073, 23071153, 22234345, 24764296
- CDK1 (cyclin dependent kinase 1): PMID 22407961, 22949227, 22163316, 22071694, 21924351, 24091728
- BUB1 (BUB1 mitotic checkpoint serine/threonine kinase): PMID 20928940, 23071153, 22908045, 20823832, 21389114, 20442314
- PCNA (proliferating cell nuclear antigen): PMID 22071694, 20660152, 20660152, 20398392, 21918689, 20138568
- CHEK2 (checkpoint kinase 2): PMID 24798733, 24972086, 20226795, 24764296, 21592546
- MAPK3 (mitogen-activated protein kinase 3): PMID 21062576, 22623686, 22623686, 21924351, 21924351
- AURKC (aurora kinase C): PMID 20237433, 24152729, 21281539, 23861345, 21552007, 21739483
- MXI1 (MAX interactor 1, dimerization protein): PMID 20516147, 22544748, 20803554, 20584010, 22952150, 22234345
- INCENP (inner centromere protein): PMID 20515770, 20803554, 23095638, 24603334, 22463590, 22024163
- AURKB (aurora kinase B): PMID 25025778, 21613325, 22241992, 21708134, 21708134, 24603334
- HPD (4-hydroxyphenylpyruvate dioxygenase): PMID 19741067, 21220510, 21220510, 19926816, 24614510
- ELF3 (E74 like ETS transcription factor 3): PMID 21613325, 20515770, 20803554, 24603334, 22463590, 22024163
- TP53 (tumor protein p53): PMID 21846807, 21559451, 21364633, 21821009, 22022534, 22407961
- KIF11 (kinesin family member 11): PMID 22024925, 20110350, 22301886, 21613548, 24255856
